Organism: Homo sapiens
Source: MSigDB 2026.2.Hs, Reactome pathways

Members (76):
PSMA3, RNF19B, TYK2, PSMD13, JUP, PSMB6, CDH1, ACTG1, PSMD11, PSMA6, STAT3, FARP2, CTSL, PSMB3, XIAP, ACTB, PSMA5, ELMO1, PSMC2, PSMC3, JAK1, PSMA4, IL6R, CTSB, PSMB5,
SRC, TRAF7, ADRM1, TIAM1, VCL, PSMC4, CDH11, IL6, PSMD3, PSMD8, PSMD6, UBC, PSMC5, IL6ST, DOCK1, UBB, PSMB7, PSMD2, VAV2, ACTA2, RAC1, HACE1, CTNNB1, BIRC2, PSMC1,
ACTC1, NFKB1, UBA52, PSMD14, ACTA1, PSMD12, CTNNA1, ARHGEF4, PSMB2, PSMA1, CDC42, PSMC6, PSMB1, JAK2, ACTG2, PSMD1, PSMA2, RELA, RPS27A, CBLL1, PSMD7, PSMA7, CTNND1, PSMB4, CTSS,
SEM1

Gene set: REACTOME_ACTIVATION_OF_STAT3_BY_CADHERIN_ENGAGEMENT
Activation of STAT3 by cadherin engagement
Exact source: R-HSA-9958825
